# DNA-templated transcription, elongation (GO:0006354)

Organism: Saccharomyces cerevisiae
Source: YeastEnrichr library GO Biological Process 2018
Set type: genes annotated to a Gene Ontology biological process

Genes (61):
HTL1 RTT102 SPT2 RSC8 SET2 ELF1 ARP7 RPA49 EAF3 SSU72 CHD1 RPD3 STH1 LEO1 RSC58 RSC1 THO2 HIR3 NPL6 ESA1 RPA34 HPC2 SUS1 TAF14 RTF1
CTR9 LDB7 TFG2 MSS116 THP2 YJR084W DST1 RCO1 SPT5 NOT5 RSC2 MFT1 RSC9 TFG1 RSC3 CDC73 ARP9 CCR4 PAF1 CDC39 TOP1 SUB2 ISW1 POP2 RSC30
SPT16 HIR1 SGV1 CDC36 CTK1 THP1 HPR1 RSC4 SFH1 RTT106 HIR2
